IRAK1BP1 (Homo sapiens): relations recorded in curated interaction databases

IRAK1BP1 interacts with CEP63 (IntAct) [PMID 35709258]; HERC1 (BioGRID) [PMID 33961781]; IRAK1 (BioGRID/HPRD) [PMID 11096118]; LRRK2 (IntAct) [PMID 24947832]; MISP (IntAct/BioGRID) [PMID 32296183]; NR2C2 (BioGRID) [PMID 30463901]; PHF1 (IntAct/BioGRID) [PMID 32296183]; PRKAB2 (IntAct/BioGRID) [PMID 32296183]; RELA (HPRD) [PMID 15485901]; RIN3 (IntAct/BioGRID) [PMID 32552912]; RIPPLY1 (IntAct/BioGRID) [PMID 32296183]; SCNM1 (IntAct/BioGRID) [PMID 32296183]; SPECC1L (BioGRID) [PMID 33961781]; TFCP2 (IntAct/BioGRID) [PMID 25416956]; UFL1 (BioGRID) [PMID 32545848]; USP20 (BioGRID) [PMID 32296183]; ZNF410 (IntAct/BioGRID) [PMID 32296183].